carbohydrate metabolic disorder
Danio rerio, Alliance of Genome Resources disease annotations

An inherited metabolic disorder that affect the catabolism and anabolism of carbohydrates.

Identifier: DOID:2978
Synonyms: carbohydrate metabolism, inborn error; carbohydrate metabolism, inborn errors; disorder of carbohydrate transport and metabolism; inborn carbohydrate metabolism disorder; inborn errors of carbohydrate metabolism
Parent terms: is a inherited metabolic disorder
Child terms with annotated genes: PHGDH deficiency (1); glycogen metabolism disorder (44); Ogden syndrome (1); glycerol kinase deficiency (1); congenital disorder of deglycosylation (2); isolated glycolic aciduria (1); pentosuria (1); D-glyceric aciduria (1); congenital sucrase-isomaltase deficiency (1); congenital lactase deficiency (1); lactose intolerance (1); mucopolysaccharidosis (19); fucosidosis (2); glucosephosphate dehydrogenase deficiency (7); primary hyperoxaluria (5); glycoproteinosis (12); pyruvate decarboxylase deficiency (9); pyruvate carboxylase deficiency disease (2); glucose metabolism disease (1336); fructose-1,6-bisphosphatase deficiency (2); congenital disorder of glycosylation (75); multiple carboxylase deficiency (2); Fructose Metabolism, Inborn Errors (4); Pyruvate Metabolism, Inborn Errors (34); Mannosidase Deficiency Diseases (2); galactosemia (7)
Further genes annotated only to more specific terms: 1508
Evidence codes: IEA electronic annotation

Associated genes (8):
- tpi1a (triosephosphate isomerase 1a): implicated via orthology, IEA based on TPI1 (Hsa)
- oxct1a (3-oxoacid CoA transferase 1a): marker via orthology, IEA based on OXCT1 (Hsa)
- acat1 (acetyl-CoA acetyltransferase 1): implicated via orthology, IEA based on ACAT1 (Hsa)
- taldo1 (transaldolase 1): implicated via orthology, IEA based on TALDO1 (Hsa), tald-1 (Cel)
- oxct1b (3-oxoacid CoA transferase 1b): marker via orthology, IEA based on OXCT1 (Hsa)
- tpi1b (triosephosphate isomerase 1b): implicated via orthology, IEA based on TPI1 (Hsa)
- mpi (mannose phosphate isomerase): implicated via orthology, IEA based on MPI (Hsa)
- mgat2 (alpha-1,6-mannosyl-glycoprotein 2-beta-N-acetylglucosaminyltransferase): implicated via orthology, IEA based on gly-20 (Cel)
